# Downstream signaling of activated FGFR2

Organism: Homo sapiens
Source: Harmonizome dataset Reactome Pathways 2024
Set type: pathway
Association: protein-pathway associations from curated pathways
Measurement: association by literature curation

Genes (30):
FGF1, FGF10, FGF16, FGF17, FGF18, FGF2, FGF20, FGF22, FGF23, FGF3, FGF4, FGF5, FGF6, FGF7, FGF8, FGF9, FGFR2, FRS2, FRS3, GAB1, GRB2, HRAS, KRAS, NRAS, PIK3CA,
PIK3R1, PLCG1, PTPN11, SHC1, SOS1

Link: https://reactome.org/PathwayBrowser/#/R-HSA-5654696
